Organism: Mus musculus
Source: Enrichr library MGI Mammalian Phenotype Level 4 2024
Set type: genes associated with a phenotype
Resource: http://www.informatics.jax.org/

Genes (21):
Abl1, Bmpr2, Calcrl, Casz1, Evl, Gata4, Hspg2, Jarid2, Lrp2, Mapk7, Myh10, Nfat5, Nipbl, Pdpn, Rbp4, Qrich1, Rb1cc1, Rxra, Tbx18, Tll1, Traf6

Set: Abnormal Myocardium Compact Layer Morphology MP:0004056
